Organism: Drosophila melanogaster
Source: FlyBase phenotype annotations (phenotypic class, or the anatomical structure affected)

Genes whose perturbation gives this phenotype (2):
- LanA (Laminin A): LanA<9-32> (embryonic stage) PMID:7781902
- shakB (shaking B): shakB<2> PMID:10079511; shakB<11> PMID:10079511

Phenotype: muscle cell of abdominal 7 ventral oblique muscle 4
Any muscle cell (FBbt:00005074) that is part of some abdominal 7 ventral oblique muscle 4 (FBbt:00058733).
Identifier: FBbt:00000930
Synonyms: A7 VO4 cell
Parent terms: is a muscle cell of ventral oblique muscle 4; part of abdominal 7 ventral oblique muscle 4
